Cell type: Sertoli cell, Testis
Species: Homo sapiens
Database: CellMarker 2.0
Cell Ontology: CL:0000216
Papers: Reconstitution of prospermatogonial specification in vitro from human induced pluripotent stem cell. Nature communications 2020 (PMID 33168808) | Sertoli cell maturation in men with azoospermia of different etiologies. Fertility and sterility 2002 (PMID 12009342) | Zinc-regulating proteins, ZnT-1, and metallothionein I/II are present in different cell populations in the mouse testis. The journal of histochemistry and cytochemistry : official journal of the 2005 (PMID 15995149) | Five azacytidine, a DNA methyltransferase inhibitor, specifically inhibits testicular cord formation and Sertoli cell differentiation in vitro. Molecular reproduction and development 2007 (PMID 18033690) | Proliferative activity in vitro and DNA repair indicate that adult mouse and human Sertoli cells are not terminally differentiated, quiescent cells. Biology of reproduction 2009 (PMID 19164176) | Characterization of human spermatogonial stem cell markers in fetal, pediatric, and adult testicular tissues. Reproduction (Cambridge, England) 2014 (PMID 25030892) | Cryopreservation of testicular tissue before long-term testicular cell culture does not alter in vitro cell dynamics. Fertility and sterility 2015 (PMID 26260199) | The Neonatal and Adult Human Testis Defined at the Single-Cell Level. Cell reports 2019 (PMID 30726734)
Tissue: Testis
Condition: normal

Marker genes (17):
- AMH (anti-Mullerian hormone): reported as MIS; experiment (PMID 18033690)
- anti-Mullerian hormone: experiment (PMID 12009342)
- BEX1 (brain expressed X-linked 1): experiment (PMID 30726734, 34471128)
- BEX2 (brain expressed X-linked 2): experiment (PMID 34471128)
- BEX5 (brain expressed X-linked 5): experiment (PMID 34471128)
- CITED: experiment (PMID 30726734)
- CITED1 (Cbp/p300 interacting transactivator with ED-rich tail 1): experiment (PMID 34471128)
- CLDN11 (claudin 11): experiment (PMID 34471128)
- Clusterin: experiment (PMID 19164176)
- Cytokeratin-18: experiment (PMID 12009342)
- FATE1 (fetal and adult testis expressed 1): experiment (PMID 34471128)
- PRND (prion like protein doppel): experiment (PMID 34471128)
- SOX9 (SRY-box transcription factor 9): experiment (PMID 18033690, 26260199, 31928944, 31978344, 33168808, 34471128)
- SSEA-4: experiment (PMID 25030892)
- Vimentin: experiment (PMID 15995149)
- WFDC2 (WAP four-disulfide core domain 2): experiment (PMID 34471128)
- WT1 (WT1 transcription factor): experiment (PMID 31978344)
